Organism: Homo sapiens
Source: Enrichr library UK Biobank GWAS v1
Set type: genes mapped to variants associated with a trait
Resource: https://www.ukbiobank.ac.uk/tag/gwas/

Genes (239):
ACHE, ACMSD, ACSS2, ACTRT2, ADAMTS10, ADAMTS17, ADAMTS20, ADAMTSL4, ADCY3, AFAP1L2, AHCY, AK9, ALDH1A2, AOC1, AQP11, ARFGEF2, ARHGAP15, ARHGAP19-SLIT1, ARL15, ARL17B, ARMCX6, ARPC5L, ART4, ASTN2, ATP2A1,
AUTS2, AXIN2, BCL11A, BLTP3A, BMP6, BPNT2, BRINP3, BTN3A2, BTNL2, C1orf94, C2, CA2, CABLES1, CACNB2, CAMKMT, CASQ1, CCN2, CCND2, CCS, CDC42EP3, CDK5RAP3, CDKAL1, CENPO, CEP120, CHCHD7,
CHURC1-FNTB, CLNS1A, CNPPD1, CNTNAP5, COL24A1, COL2A1, COP1, CPED1, CRHR1, CRISPLD2, CSHL1, CTPS1, CYBRD1, CYP19A1, DAB2, DIO2, DIRC3, DLEU7, DLG1, DMRTA1, DNAH10OS, DNAJC13, DOT1L, DYM, EIF4G1,
ERG, EXOG, EYS, FGFRL1, FNBP4, FNIP1, FOXK1, FOXN2, FOXP1, FRAT1, FTO, GBF1, GDF5, GLIS1, GLIS3, GNA12, GPC3, GRK5, H2BC11, HAS1, HDAC9, HHIP, HINT1, HLA-DQA1, HLA-DQA2,
HMGA2, HOXB4, HOXB6, IGF1R, IGF2BP2, ILRUN, INF2, INTS4, IRS1, ITM2A, JAKMIP3, JARID2, KANSL1, KDM2A, KIF18B, KIF1B, KLHL29, L3MBTL3, LCORL, LIN28B, LINC02898, LINGO1, LOXL1, LRMDA, LRPPRC,
LUZP1, LYRM7, MAD1L1, MAGEE1, MAPK9, MAPKAP1, MAT2B, MBIP, MCUR1, MEF2C, MGMT, MGP, MICA, MITF, MNS1, MROH9, MTMR3, MUC22, NCAM2, NCOA6, NCR3, NDST3, NEB, NFE2L1, NOVA1,
NR2F2, NSF, NUCKS1, NUDCD1, NUDT12, OGA, OPA1, P4HA2, PAM, PAPPA, PAPPA2, PBDC1, PCDH7, PEAK1, PEX14, PHF20, PIGU, PIK3R1, PIP4K2B, PIPOX, PKD1, PLCL1, PML, POLD3, POU6F2,
PPP3R1, PRRT1, PRRX1, RAB29, RAD51B, RALGPS2, RBBP7, RFT1, RNF144B, SCN4A, SEH1L, SFRP2, SIN3A, SIRAL2, SIX1, SLC22A5, SLC35G6, SLC38A2, SLC39A8, SLC8A1, SLCO4C1, SLIT2, SOX5, SPATS2L, SPG7,
SPRED2, SPRY4, SPTBN2, ST3GAL6, STAU2, STEEP1, TASP1, TBX3, TBX6, TCF4, TET1, TFB1M, TGFA, TGFB2, TMEFF1, TNRC6A, TREH, TSC2, TSEN15, TTN, TULP2, UBE4B, UBR3, VASH2, VDR,
WBP2NL, WNT3, WNT7A, WWP2, ZBTB38, ZCCHC24, ZFAT, ZIC3, ZNF184, ZNF219, ZNF367, ZNF570, ZNF678, ZNF829

Set: Right hand grip strength 47 raw
